# positive regulation of synaptic transmission, cholinergic

Organism: Bos taurus
Source: Gene Ontology annotations
Aspect: biological process
Evidence codes: IBA biological aspect of ancestor

Any process that activates, maintains or increases the frequency, rate or extent of cholinergic synaptic transmission, the process of communication from a neuron to another neuron across a synapse using the neurotransmitter acetylcholine.

Genes annotated directly (1):
- NALCN (sodium leak channel, non-selective): involved in, IBA

Identifier: GO:0032224
Synonyms: up regulation of synaptic transmission, cholinergic; up-regulation of synaptic transmission, cholinergic; upregulation of synaptic transmission, cholinergic
Parent terms: is a regulation of synaptic transmission, cholinergic; is a positive regulation of synaptic transmission
Regulates: positively regulates synaptic transmission, cholinergic
